propionate biosynthetic process
Mus musculus, Gene Ontology annotations

The chemical reactions and pathways resulting in the formation of propionate, the anion derived from propionic acid.

Identifier: GO:0019542
Synonyms: propionate anabolism; propionate biosynthesis; propionate formation; propionate synthesis
Parent terms: is a propionate metabolic process; is a short-chain fatty acid biosynthetic process
Aspect: biological process
Evidence codes: IEA electronic annotation; ISO sequence orthology

Genes annotated directly (2):
- Acss2 (acyl-CoA synthetase short-chain family member 2): involved in, ISO
- Acss1 (acyl-CoA synthetase short-chain family member 1): involved in, ISO; IEA
